Organism: Homo sapiens
Source: Enrichr library Orphanet Augmented 2021
Set type: genes associated with a disease
Resource: http://www.orphadata.org/

Genes (101):
VDAC1, MELK, CDK4, CEP55, TTK, SNRPG, FEN1, TUBB, HSPD1, KPNA2, PIMREG, STIP1, PHB1, CCT6A, TUBA1B, CCNB1, PAK1IP1, CCT4, PSMG1, CDC6, BUB1, RHEB, CCT5, DCUN1D5, NPM1,
BUB1B, RAD51AP1, KIF2C, SNRPE, ZWILCH, TUBA1C, STRAP, CENPW, MND1, HSPE1, CENPN, KIF4A, KIF20A, ZWINT, DEPDC1, NME1, PPIL1, KNSTRN, HMMR, SAE1, RPL26L1, ENO1, TRIP13, PBK, MRPL13,
CKS2, TBCA, POC1A, TCP1, UBE2T, OIP5, CDC20, SKA3, ILF2, CCNA2, AURKA, TPI1, CCNB2, CDKN3, CCT7, NUF2, PTTG1, EXO1, PSMB5, CDCA5, CDCA2, CDCA8, SMS, CDC25A, ERH,
CCT2, CENPA, EIF2S2, CSE1L, PSMD14, UBE2C, CDK1, TXN, HMGB3, GAPDH, GMNN, TPX2, CCT3, CCT8, PRDX4, GGCT, CKS1B, DSCC1, RANBP1, RAN, PRDX1, DLGAP5, MIS18A, PSMD2, ECT2,
CDC25C

Set: X-linked intellectual disability, Snyder type ORPHA:3063
